Disease: tongue disease
Species: Mus musculus
Database: Alliance of Genome Resources disease annotations
Description: A mouth disease located in the tongue.
Identifier: DOID:10944
Synonyms: microglossia; microglossias; tongue diseases
Parent terms: is a mouth disease
Child terms with annotated genes: ankyloglossia (1); Tongue Neoplasms (49)
Evidence codes: IEA electronic annotation

Associated genes (17):
- Ager (advanced glycosylation end product-specific receptor): implicated via orthology, IEA based on Ager (Rno)
- Bcl2 (B cell leukemia/lymphoma 2): marker via orthology, IEA based on Bcl2 (Rno)
- Cdkn1a (cyclin dependent kinase inhibitor 1A): marker via orthology, IEA based on CDKN1A (Hsa)
- Cdkn2a (cyclin dependent kinase inhibitor 2A): marker via orthology, IEA based on Cdkn2a (Rno) | implicated via orthology, IEA based on Cdkn2a (Rno)
- Cdkn2b (cyclin dependent kinase inhibitor 2B): implicated via orthology, IEA based on Cdkn2b (Rno)
- Fos (Fos proto-oncogene, AP-1 transcription factor subunit): marker via orthology, IEA based on Fos (Rno)
- Hras (Hras proto-oncogene, GTPase): implicated via orthology, IEA based on HRAS (Hsa)
- Igf1 (insulin-like growth factor 1): marker via orthology, IEA based on IGF1 (Hsa)
- Junb (jun B proto-oncogene, AP-1 transcription factor subunit): marker via orthology, IEA based on Junb (Rno)
- Ogg1 (8-oxoguanine DNA-glycosylase 1): marker via orthology, IEA based on OGG1 (Hsa)
- Sod2 (superoxide dismutase 2, mitochondrial): marker via orthology, IEA based on SOD2 (Hsa)
- Stat3 (signal transducer and activator of transcription 3): implicated via orthology, IEA based on STAT3 (Hsa) | marker via orthology, IEA based on STAT3 (Hsa)
- Tlr5 (toll-like receptor 5): marker via orthology, IEA based on TLR5 (Hsa)
- Tnf (tumor necrosis factor): marker via orthology, IEA based on TNF (Hsa)
- Trp53 (transformation related protein 53): marker via orthology, IEA based on Tp53 (Rno) | implicated via orthology, IEA based on TP53 (Hsa), Tp53 (Rno)
- Vegfa (vascular endothelial growth factor A): marker via orthology, IEA based on VEGFA (Hsa)
- Vegfc (vascular endothelial growth factor C): marker via orthology, IEA based on VEGFC (Hsa)

Further genes annotated to more specific terms (45):
- Ada (adenosine deaminase)
- Adipoq (adiponectin, C1Q and collagen domain containing)
- Birc2 (baculoviral IAP repeat-containing 2)
- Brinp3 (bone morphogenetic protein/retinoic acid inducible neural specific 3)
- Bub1b (BUB1B, mitotic checkpoint serine/threonine kinase)
- Cav2 (caveolin 2)
- Ccnd1 (cyclin D1)
- Erbb3 (erb-b2 receptor tyrosine kinase 3)
- Erbb4 (erb-b2 receptor tyrosine kinase 4)
- Fancb (Fanconi anemia, complementation group B)
- Fancc (Fanconi anemia, complementation group C)
- Fancf (Fanconi anemia, complementation group F)
- Fancg (Fanconi anemia, complementation group G)
- Fanci (Fanconi anemia, complementation group I)
- Fancl (Fanconi anemia, complementation group L)
- Fancm (Fanconi anemia, complementation group M)
- Fgfr3 (fibroblast growth factor receptor 3)
- Fosb (Fos B proto-oncogene, AP-1 transcription factor subunit)
- Fosl1 (fos-like antigen 1)
- Fosl2 (fos-like antigen 2)
- Fubp1 (far upstream element (FUSE) binding protein 1)
- Gja1 (gap junction protein, alpha 1)
- Hgf (hepatocyte growth factor)
- Ifng (interferon gamma)
- Il10 (interleukin 10)
- Il1rl1 (interleukin 1 receptor-like 1)
- Il2 (interleukin 2)
- Il33 (interleukin 33)
- Jak3 (Janus kinase 3)
- Jun (Jun proto-oncogene, AP-1 transcription factor subunit)
- Jund (jun D proto-oncogene, AP-1 transcription factor subunit)
- Lgr5 (leucine rich repeat containing G protein coupled receptor 5)
- Map2k4 (mitogen-activated protein kinase kinase 4)
- Met (met proto-oncogene, receptor tyrosine kinase)
- Mir155 (microRNA 155)
- Mir491 (microRNA 491)
- Mmp9 (matrix metallopeptidase 9)
- Mtus1 (mitochondrial tumor suppressor 1)
- Rictor (RPTOR independent companion of MTOR, complex 2)
- Slc1a5 (solute carrier family 1 (neutral amino acid transporter), member 5)
- Slc3a2 (solute carrier family 3 (activators of dibasic and neutral amino acid transport), member 2)
- Slc7a11 (solute carrier family 7 (cationic amino acid transporter, y+ system), member 11)
- Slc7a5 (solute carrier family 7 (cationic amino acid transporter, y+ system), member 5)
- Sox2 (SRY (sex determining region Y)-box 2)
- Wdpcp (WD repeat containing planar cell polarity effector)
